Organism: Homo sapiens
Source: KEA3, PhosphoSitePlus 2021 library
Content: substrates from PhosphoSitePlus

Substrates (2):
- ARPP19 (cAMP regulated phosphoprotein 19)
- ENSA (endosulfine alpha)

Kinase: MASTL (microtubule associated serine/threonine kinase like)
